hypodermis(WBbt:0005733)
Caenorhabditis elegans, WormEnrichr library Anatomic Associations WormBase 2018

Set type: genes associated with an anatomical structure

Genes (769):
aak-2 aakb-1 aakg-4 aakg-5 abce-1 abhd-5.2 abtm-1 abts-1 abts-3 acdh-10 acn-1 aco-1 acox-1.1 acs-11 acs-19 acs-2 acs-22 acs-4 acs-5 act-2 add-1 adh-1 age-1 agmo-1 aha-1
aip-1 akt-1 akt-2 alg-1 alg-2 alp-1 aman-2 amph-1 ant-1.1 apa-2 apy-1 aqp-2 ard-1 ari-1.1 arx-1 arx-7 asd-2 asna-1 asps-1 atf-7 atf-8 attf-4 atx-3 B0034.1 B0454.5
bath-38 baz-2 bcat-1 bcc-1 bcl-7 bec-1 bed-3 best-24 bli-3 bli-4 blmp-1 bus-18 C01B10.3 C03D6.1 C06C3.4 C06G1.1 C17G10.1 C27F2.7 C29F7.3 C33D9.6 cah-4 cah-5 calu-1 cam-1 cbs-1
ccdc-55 cdc-25.2 cdh-4 ced-10 ced-11 ceh-13 ceh-14 ceh-20 ceh-38 ceh-79 ceh-83 ceh-88 cest-24 cgt-3 chd-3 che-14 chn-1 chup-1 cima-1 ckb-2 clc-2 clc-6 cle-1 clh-6 cln-3.1
clp-1 clp-6 clp-7 clr-1 cnb-1 cnc-2 cnc-4 cnnm-1 cnnm-3 cnp-3 col-144 col-41 col-43 col-92 coq-8 cox-6C cpi-2 cpl-1 cpt-6 crml-1 crp-1 crt-1 cst-1 ctbp-1 cth-2
cua-1 cul-5 cuti-1 cwc-15 cwn-2 cyd-1 cyk-3 cyn-9 cysl-1 dab-1 daf-12 daf-15 daf-16 daf-18 daf-19 daf-2 daf-22 daf-28 daf-4 daf-5 daf-9 dao-5 dbd-13 dbt-1 ddb-1
ddo-1 ddo-3 ddr-1 ddr-2 dgn-1 dhhc-4 dhs-16 dhs-21 dhs-28 dhs-31 dhs-5 did-2 die-1 dig-1 din-1 dli-1 dmd-6 dnj-11 dnj-27 dop-1 dop-4 doxa-1 dpy-11 dpy-18 dpy-31
dpy-5 dpy-7 drag-1 dre-1 drl-1 dyf-6 dyn-1 eaf-1 eak-7 eat-20 eat-6 ebp-2 ect-2 eea-1 EEED8.2 eff-1 egg-6 egl-15 egl-17 egl-27 egl-4 egl-44 egl-5 egli-1 elc-1
ell-1 elt-3 epn-1 eps-8 eri-6 eri-7 eva-1 exc-4 exc-5 F08G12.1 F09G2.2 F13B12.1 F13D12.3 F15G9.1 F16B4.4 F22B7.9 F23H11.4 F23H11.5 F27D4.4 F29B9.8 F42A10.5 F44A2.3 F45D11.14 F46F2.3 F47B8.3
F49C12.11 F54C9.7 F55H12.4 F57C9.4 fah-1 far-3 far-7 fat-6 fcho-1 fdgt-1 fkb-3 fkb-5 fkb-6 fkh-7 fkh-9 flh-2 fln-1 fln-2 fmo-3 fmo-4 frk-1 ftn-2 gap-3 gbas-1 gck-3
gcy-28 gei-18 gfrp-1 glb-10 glf-1 glt-1 gly-11 gly-12 gly-13 gly-3 gob-1 gon-14 gpa-12 gpdh-1 gpdh-2 grd-12 grd-13 grd-14 grd-5 grl-10 grl-15 grl-17 grl-29 grl-4 grl-5
grl-7 grl-8 gsnl-1 gsr-1 gst-4 gst-7 gstk-1 gtl-2 gyg-1 hbl-1 hch-1 hda-1 hel-1 hex-2 hgo-1 hgrs-1 hip-1 hmr-1 hog-1 hpd-1 hrg-2 hse-5 hsf-1 hsp-12.6 hsp-16.1
hsp-16.2 hsp-16.41 hsp-16.48 hsp-3 hsp-4 hsp-43 hsp-60 hst-2 hst-3.1 hst-3.2 hyl-2 iars-1 icd-1 ifa-3 ifb-1 ifc-1 ifc-2 ife-2 iff-2 igcm-2 igcm-3 igdb-2 ilys-3 ing-3 ins-1
ins-27 ins-3 ins-33 ins-36 ins-4 insc-1 inx-10 inx-12 inx-13 inx-3 inx-8 inx-9 ipla-1 irx-1 itr-1 jmjd-1.2 jud-4 K07F5.16 K10C3.4 kin-2 kin-29 klf-3 klo-2 klp-15 lam-3
lbp-5 ldb-1 lep-2 let-23 let-4 let-418 let-502 let-526 let-653 let-7 let-70 let-721 let-765 let-767 let-805 lgg-1 lgg-2 lin-22 lin-26 lin-28 lin-29 lin-36 lin-39 lin-4 lin-44
lin-46 lin-53 lin-66 lips-7 lis-1 lnkn-1 lon-1 lon-2 lon-3 lpin-1 lron-11 lron-8 mab-10 mab-7 madd-2 mafr-1 mage-1 magi-1 magu-4 mai-1 mai-2 mak-1 mau-8 mboa-6 mca-2
mce-1 mcp-1 mdt-28 mec-5 mek-1 mif-2 mig-13 mig-14 mig-15 mig-17 mig-5 mir-235 mir-34 mir-51 mir-52 mir-53 mir-54 mir-55 mir-56 mir-57 mir-58.1 mir-71 mir-79 mir-80 mlk-1
mlp-1 mlt-11 mlt-9 mml-1 mnr-1 mom-5 mrp-5 mrpl-28 msra-1 mtm-1 mua-3 mua-6 mup-4 mvb-12 mxl-2 nab-1 nanp-1 nas-27 nas-30 nas-37 nas-7 nck-1 ncr-1 ndk-1 ndub-5
nekl-2 nekl-3 nex-1 ngat-1 nhr-114 nhr-119 nhr-133 nhr-178 nhr-22 nhr-23 nhr-25 nhr-28 nhr-3 nhr-41 nhr-42 nhr-43 nhr-46 nhr-49 nhr-62 nhr-64 nhr-65 nhr-66 nhr-67 nhr-68 nhr-69
nhr-85 nhr-86 nhx-1 nhx-3 nhx-5 nhx-8 nipi-3 nipi-4 nlp-13 nlp-23 nlp-24 nlp-26 nlp-27 nlp-29 nlp-30 nlp-31 nmad-1 npax-2 npp-1 nsy-4 nud-1 num-1 nuo-6 nurf-1 oac-59
obr-3 oig-2 ola-1 orai-1 osm-11 osm-7 osr-1 pac-1 pacs-1 paf-2 pah-1 pak-1 pals-2 pan-1 paqr-3 pas-5 pash-1 pat-12 pat-2 paxt-1 pcbd-1 pcs-1 pdi-1 pdi-2 pdi-3
pdi-6 pdk-1 peb-1 pef-1 pes-4 pes-8 pfk-1.1 pges-2 pha-4 phb-1 phb-2 phy-2 pign-1 pigv-1 pinn-4 pitr-1 pix-1 pkc-3 plr-1 plst-1 pmpl-1 pmt-1 pod-2 pop-1 ppk-3
pqn-21 prmt-1 prx-5 pst-2 ptc-3 ptp-3 ptr-23 ptr-6 ptr-8 ptrn-1 pud-1.1 pud-1.2 pud-2.1 pud-2.2 puf-8 puf-9 pxf-1 pxn-1 pxn-2 pycr-4 qdpr-1 R02E4.1 R07E5.7 R12E2.7 R53.5
rab-10 rab-14 rab-39 rab-6.2 rabi-1 ral-1 rbm-26 rep-1 rfip-1 rhr-2 rhy-1 rict-1 rig-1 rig-6 rin-1 rme-6 rml-1 rnf-121 rol-3 rpn-10 rpn-7 rsd-3 rsks-1 rsr-1 rtfo-1
sacy-1 sax-1 sax-3 sax-7 scav-3 sdn-1 sec-10 sec-15 sec-23 sec-8 sek-1 sel-2 sem-2 sem-5 set-1 set-17 set-2 seu-1 sft-4 shc-1 sid-3 sir-2.1 skn-1 skr-5 sli-1
sma-1 sma-10 sma-3 sma-5 sma-6 smf-1 smf-3 smn-1 smo-1 snap-29 snf-12 snf-3 snr-5 snx-1 sox-2 spc-1 sphk-1 spsb-1 spsb-2 spv-1 sqt-3 sqv-4 sra-13 srap-1 srgp-1
ssup-72 sta-2 strm-1 sulp-1 sumv-1 sup-17 sup-21 sup-24 sup-28 sup-33 sup-34 sup-5 sup-7 sur-7 sut-2 swt-3 sydn-1 syg-1 syg-2 T14B1.1 T19B10.2 T26E3.4 tag-123 tag-297 tat-3
tatn-1 tax-6 tba-1 tbc-2 ten-1 tfg-1 tiar-1 tomm-40 tpst-1 tra-3 trak-1 tre-4 trxr-1 tsp-12 tsp-21 ttm-1 ttr-3 ttx-7 twf-2 twk-1 twk-6 tyr-2 uba-1 ubq-2 ucp-4
ufd-2 ugt-63 ulp-2 ulp-4 unc-108 unc-130 unc-14 unc-16 unc-23 unc-42 unc-44 unc-50 unc-62 upp-1 vab-10 vab-19 vab-3 vab-9 vav-1 vha-11 vha-19 vha-3 vha-5 vha-6 vha-7
vha-8 vig-1 vpr-1 vps-18 vps-32.1 vps-33.1 vps-35 vps-45 W09G3.7 wdr-23 wdr-46 wee-1.3 wip-1 wnk-1 wrt-10 wrt-2 wrt-3 wsp-1 wts-1 xbx-6 xrn-1 Y40B1B.7 Y43C5A.3 Y43F8B.2 Y56A3A.7
Y57G7A.6 Y61A9LA.1 Y70G10A.3 yap-1 ZC123.1 zig-10 zipt-17 zipt-7.1 ZK632.4 ZK637.6 ZK643.2 ZK792.1 ZK795.3 ZK829.7 zmp-2 ztf-16 ztf-26 ztf-6 zyg-8
